# Signaling by PTK6

Organism: Rattus norvegicus
Source: Reactome, Enrichment Map gene sets
Note: members projected from human orthologs

Genes (48):
- Stat3 (signal transducer and activator of transcription 3)
- Btc (betacellulin)
- Ubb (ubiquitin B)
- Rps27a (ribosomal protein S27a)
- Rasa1 (RAS p21 protein activator 1)
- Dok1 (docking protein 1)
- Rhoa (ras homolog family member A)
- Khdrbs3 (KH RNA binding domain containing, signal transduction associated 3)
- Hras (HRas proto-oncogene, GTPase)
- Ptk6 (protein tyrosine kinase 6)
- Ccne1 (cyclin E1)
- Hbegf (heparin-binding EGF-like growth factor)
- Gpnmb (glycoprotein nmb)
- Sfpq (splicing factor proline and glutamine rich)
- Ubbl1 (ubiquitin B like 1)
- Kras (KRAS proto-oncogene, GTPase)
- Socs3 (suppressor of cytokine signaling 3)
- Bcar1 (BCAR1 scaffold protein, Cas family member)
- Pxn (paxillin)
- Cdk2 (cyclin dependent kinase 2)
- Khdrbs1 (KH RNA binding domain containing, signal transduction associated 1)
- Srms (src-related kinase lacking C-terminal regulatory tyrosine and N-terminal myristylation sites)
- Elmo1 (engulfment and cell motility 1)
- Khdrbs2 (KH RNA binding domain containing, signal transduction associated 2)
- Arap1 (ArfGAP with RhoGAP domain, ankyrin repeat and PH domain 1)
- Arhgap35 (Rho GTPase activating protein 35)
- Stap2 (signal transducing adaptor family member 2)
- Ubc (ubiquitin C)
- Cdkn1b (cyclin-dependent kinase inhibitor 1B)
- Hif1a (hypoxia inducible factor 1 subunit alpha)
- Nrg3 (neuregulin 3)
- Ccnd1 (cyclin D1)
- Nras (NRAS proto-oncogene, GTPase)
- Ereg (epiregulin)
- Erbb4 (erb-b2 receptor tyrosine kinase 4)
- Akt1 (AKT serine/threonine kinase 1)
- Egfr (epidermal growth factor receptor)
- Nrg2 (neuregulin 2)
- Rac1 (Rac family small GTPase 1)
- Cbl (Cbl proto-oncogene)
- Crk (CRK proto-oncogene, adaptor protein)
- Lrrk2 (leucine-rich repeat kinase 2)
- Erbb2 (erb-b2 receptor tyrosine kinase 2)
- Elmo2 (engulfment and cell motility 2)
- Egf (epidermal growth factor)
- Erbb3 (erb-b2 receptor tyrosine kinase 3)
- Ptpn1 (protein tyrosine phosphatase, non-receptor type 1)
- Cdk4 (cyclin-dependent kinase 4)

Identifier: R-RNO-8848021.1
